NCLN (Homo sapiens): relations recorded in curated interaction databases

NCLN interacts with AAR2 (BioGRID) [PMID 28515276]; AGPAT3 (IntAct/BioGRID) [PMID 27173435]; AKAP1 (BioGRID) [PMID 34079125]; APOO (BioGRID) [PMID 32877691]; ARF6 (IntAct/BioGRID) [PMID 17353931, 34079125]; ARL15 (IntAct/BioGRID) [PMID 27173435]; ATP1A1 (BioGRID) [PMID 35681168]; ATP2A2 (BioGRID) [PMID 35271311]; BFSP1 (BioGRID) [PMID 33961781]; BIRC3 (BioGRID) [PMID 30948266]; BSG (BioGRID) [PMID 34709727]; CALR3 (BioGRID) [PMID 31056421, 34079125]; CALU (BioGRID) [PMID 34079125]; CANX (BioGRID) [PMID 26344197]; CBLN4 (BioGRID) [PMID 33961781]; CCDC47 (BioGRID) [PMID 32820719, 35271311]; CCDC8 (BioGRID) [PMID 24711643]; CCNF (BioGRID) [PMID 36114006]; CDC42 (BioGRID) [PMID 31871319]; CDK5RAP3 (BioGRID) [PMID 35271311]; CFTR (IntAct) [PMID 26618866, 36012204]; CKB (BioGRID) [PMID 35271311]; CLEC16A (BioGRID) [PMID 36538041]; CLPP (BioGRID) [PMID 32628020]; COIL (BioGRID) [PMID 34079125].
NCLN interacts with COPS5 (BioGRID) [PMID 31950832]; COX4I1 (BioGRID) [PMID 34079125]; CTBP1 (IntAct) [PMID 31041561]; CTDP1 (IntAct/BioGRID) [PMID 31240132]; CTSL (BioGRID) [PMID 34709727]; CUL3 (BioGRID) [PMID 35563538]; CYP19A1 (BioGRID) [PMID 33961781]; DDRGK1 (BioGRID) [PMID 35271311]; DERL1 (BioGRID) [PMID 35271311]; DHCR7 (BioGRID) [PMID 35271311]; DLK1 (IntAct/BioGRID) [PMID 26186194, 28514442, 33961781]; DNAJC30 (BioGRID) [PMID 33957083]; DRG1 (BioGRID) [PMID 35271311]; EBAG9 (BioGRID) [PMID 34079125]; EGFR (BioGRID) [PMID 24797263]; EI24 (BioGRID) [PMID 35271311]; EMC1 (BioGRID) [PMID 35271311]; EMC2 (BioGRID) [PMID 35271311]; EMC4 (BioGRID) [PMID 35271311]; EMC6 (BioGRID) [PMID 35271311]; EMC7 (BioGRID) [PMID 35271311]; EP300 (BioGRID) [PMID 33742100]; EPRS1 (BioGRID) [PMID 26344197]; ESR2 (BioGRID) [PMID 29509190]; EXD2 (BioGRID) [PMID 32877691].
NCLN interacts with EZH2 (BioGRID) [PMID 36517590]; F2RL1 (BioGRID) [PMID 33961781]; FAM20C (BioGRID) [PMID 32149426]; FBXO2 (BioGRID) [PMID 33961781]; FBXO32 (BioGRID) [PMID 33462405]; FBXO6 (IntAct/BioGRID) [PMID 22268729, 30833792, 32409323, 33961781]; FBXW7 (BioGRID) [PMID 33658012]; FPR2 (IntAct/BioGRID) [PMID 28514442, 33961781]; GLMP (IntAct/BioGRID) [PMID 28514442]; GPR182 (BioGRID) [PMID 33961781]; GPR55 (BioGRID) [PMID 33961781]; H4C1 (BioGRID) [PMID 30804502]; H4C11 (BioGRID) [PMID 30804502]; H4C12 (BioGRID) [PMID 30804502]; H4C13 (BioGRID) [PMID 30804502]; H4C14 (BioGRID) [PMID 30804502]; H4C15 (BioGRID) [PMID 30804502]; H4C16 (BioGRID) [PMID 30804502]; H4C2 (BioGRID) [PMID 30804502]; H4C3 (BioGRID) [PMID 30804502]; H4C4 (BioGRID) [PMID 30804502]; H4C5 (BioGRID) [PMID 30804502]; H4C6 (BioGRID) [PMID 30804502]; H4C8 (BioGRID) [PMID 30804502]; H4C9 (BioGRID) [PMID 30804502].
NCLN interacts with HTT (IntAct) [PMID 32814053]; HUWE1 (IntAct/BioGRID) [PMID 26496610]; ILF3 (BioGRID) [PMID 22939629]; KCNK1 (BioGRID) [PMID 33961781]; KRTAP5-9 (IntAct/BioGRID) [PMID 25416956]; LAMP1 (BioGRID) [PMID 34079125]; LBR (BioGRID) [PMID 35271311]; LMBR1L (BioGRID) [PMID 31073040]; LRRC59 (BioGRID) [PMID 34079125]; LRRC8C (BioGRID) [PMID 35271311]; LRRK2 (IntAct) [PMID 24725412, 31046837]; MAGT1 (BioGRID) [PMID 35271311]; MCM2 (BioGRID) [PMID 25963833]; METTL9 (IntAct/BioGRID) [PMID 27173435]; MLEC (BioGRID) [PMID 35271311]; MMGT1 (BioGRID) [PMID 35271311]; NOMO1 (IntAct/BioGRID/HPRD) [PMID 15257293, 27173435, 32820719, 33961781, 35271311]; NOMO2 (BioGRID) [PMID 33961781, 35271311]; NOMO3 (BioGRID/HPRD) [PMID 15257293, 35271311]; NOP56 (BioGRID) [PMID 34079125]; NR2C2 (BioGRID) [PMID 30463901]; NR3C1 (BioGRID) [PMID 31182584]; NRP1 (BioGRID) [PMID 34709727]; NTRK1 (BioGRID) [PMID 25921289]; P2RY6 (IntAct/BioGRID) [PMID 30833792].
NCLN interacts with PDIA4 (BioGRID) [PMID 34079125]; PEX3 (BioGRID) [PMID 34079125]; PGRMC1 (BioGRID) [PMID 35271311]; PGRMC2 (BioGRID) [PMID 35271311]; PHB1 (BioGRID) [PMID 27025967]; PIGH (BioGRID) [PMID 33961781]; PIGT (BioGRID) [PMID 35271311]; PLD4 (BioGRID) [PMID 35007762]; PLEKHA4 (BioGRID) [PMID 31091453]; PRKN (BioGRID) [PMID 35256949, 35509820]; PTDSS1 (BioGRID) [PMID 35271311]; PTPRO (BioGRID) [PMID 28675297]; RAB3D (BioGRID) [PMID 35271311]; RAB5IF (BioGRID) [PMID 35271311]; RAC1 (BioGRID) [PMID 31871319]; RAC2 (BioGRID) [PMID 31871319]; RAC3 (BioGRID) [PMID 31871319]; RAF1 (IntAct/BioGRID) [PMID 31980649]; RB1CC1 (BioGRID) [PMID 34226595]; RBM8A (BioGRID) [PMID 35271311]; RHOA (BioGRID) [PMID 31871319]; RHOB (BioGRID) [PMID 31871319, 34079125]; RHOBTB1 (BioGRID) [PMID 31871319]; RHOBTB2 (BioGRID) [PMID 31871319]; RHOC (BioGRID) [PMID 31871319].
NCLN interacts with RHOD (BioGRID) [PMID 31871319]; RHOF (BioGRID) [PMID 31871319]; RHOG (BioGRID) [PMID 31871319]; RHOH (BioGRID) [PMID 31871319]; RHOJ (BioGRID) [PMID 31871319]; RHOQ (BioGRID) [PMID 31871319]; RHOU (BioGRID) [PMID 31871319]; RHOV (BioGRID) [PMID 31871319]; RIGI (BioGRID) [PMID 32513696]; RND1 (BioGRID) [PMID 31871319]; RND2 (BioGRID) [PMID 31871319]; RND3 (BioGRID) [PMID 31871319]; RNF4 (BioGRID) [PMID 29180619]; RPL17 (BioGRID) [PMID 32820719]; RPL19 (BioGRID) [PMID 35271311]; RPL4 (BioGRID) [PMID 35271311]; RPN1 (BioGRID) [PMID 35271311]; RPN2 (BioGRID) [PMID 26344197, 35271311]; RPS6KA1 (BioGRID) [PMID 31678930]; SAP18 (IntAct) [PMID 17353931]; SEC11A (BioGRID) [PMID 35271311]; SEC11C (BioGRID) [PMID 35271311]; SEC61B (BioGRID) [PMID 34079125]; SEC63 (BioGRID) [PMID 35271311]; SELENOT (BioGRID) [PMID 35271311].
NCLN interacts with SERINC1 (IntAct/BioGRID) [PMID 27173435]; SGCZ (BioGRID) [PMID 33961781]; SLC16A11 (IntAct) [PMID 28666119]; SLC2A1 (BioGRID) [PMID 33961781]; SLC33A1 (IntAct/BioGRID) [PMID 26496610]; SPCS1 (BioGRID) [PMID 35271311]; SPCS2 (BioGRID) [PMID 35271311]; SPCS3 (BioGRID) [PMID 35271311]; SSR4 (BioGRID) [PMID 26344197]; STAU1 (BioGRID) [PMID 30948266]; STT3B (BioGRID) [PMID 35271311]; SYNE3 (BioGRID) [PMID 34079125]; TAGLN (IntAct) [PMID 32774160]; TBL2 (BioGRID) [PMID 35271311]; TCTN1 (IntAct/BioGRID) [PMID 26638075]; TCTN3 (IntAct/BioGRID) [PMID 26638075]; TGOLN2 (BioGRID) [PMID 35696571]; TIPARP (BioGRID) [PMID 35439318]; TMCO1 (BioGRID) [PMID 32820719, 35271311]; TMEM106A (BioGRID) [PMID 33961781]; TMEM106B (BioGRID) [PMID 33545068]; TMEM120A (IntAct/BioGRID) [PMID 27173435]; TMEM120B (IntAct/BioGRID) [PMID 27173435]; TMEM147 (BioGRID) [PMID 35271311]; TMEM214 (BioGRID) [PMID 35271311].
NCLN interacts with TMEM33 (BioGRID) [PMID 35271311]; TMEM38B (BioGRID) [PMID 35271311]; TMX2 (BioGRID) [PMID 35271311]; TNF (BioGRID) [PMID 26186194]; TNFRSF14 (IntAct) [PMID 17353931]; TOP3B (BioGRID) [PMID 35748872]; TRIM67 (BioGRID) [PMID 36215168]; UFL1 (BioGRID) [PMID 35271311]; VAPA (BioGRID) [PMID 34079125, 35271311]; VIRMA (BioGRID) [PMID 29507755]; WFS1 (IntAct) [PMID 32814053]; WWOX (BioGRID) [PMID 30619736]; XRCC3 (IntAct/BioGRID) [PMID 26496610]; ZRANB1 (BioGRID) [PMID 35944360].
NCLN is in a complex with NOMO1 (IntAct) [PMID 14681455, 32820719, 36261522]; NOMO2 (IntAct) [PMID 14681455, 32820719, 36261522]; NOMO3 (IntAct) [PMID 14681455, 32820719, 36261522]; TMEM147 (IntAct) [PMID 14681455, 32820719, 36261522].